Organism: Mus musculus
Source: miEAA, miRWalk GO mature

microRNAs (6):
mmu-miR-17-5p, mmu-miR-9-5p, mmu-miR-136-5p, mmu-miR-26a-5p, mmu-miR-541-5p, mmu-miR-362-5p

microRNA set: GO0005790 smooth endoplasmic reticulum
